sterol 14-demethylase activity
Aspergillus nidulans FGSC A4, Gene Ontology annotations

Catalysis of the reaction: a 14alpha-methyl steroid + 3 O2 + 3 reduced [NADPH-hemoprotein reductase] = a delta14 steroid + formate + 4 H+ + 4 H2O + 3 oxidized [NADPH-hemoprotein reductase].

Identifier: GO:0008398
Parent terms: is a oxidoreductase activity, acting on paired donors, with incorporation or reduction of molecular oxygen, reduced flavin or flavoprotein as one donor, and incorporation of one atom of oxygen; is a demethylase activity
Aspect: molecular function
Evidence codes: IBA biological aspect of ancestor; IEA electronic annotation

Genes annotated directly (4):
- ANIA_08438 (protein CYP658A1): enables, IEA
- ANIA_03349 (protein CYP659A1): enables, IEA
- ANIA_08283 (sterol 14-demethylase cyp51B): enables, IBA; IEA
- ANIA_01901 (sterol 14-demethylase pdmA): enables, IBA; IEA
